# I-OMe-Tyrphostin AG 538

Organism: Homo sapiens
Source: Probes & Drugs

Targets (36):
- ALDH1A1 (aldehyde dehydrogenase 1 family member A1): biochemical pActivity 4.4
- ALOX12 (arachidonate 12-lipoxygenase, 12S type): biochemical pActivity 4.9
- ALOX15 (arachidonate 15-lipoxygenase): biochemical pActivity 6.0
- ALPG (alkaline phosphatase, germ cell): biochemical pActivity 4.81
- ALPL (alkaline phosphatase, biomineralization associated): biochemical pActivity 5.23
- AMPC: biochemical pActivity 5.1
- APEX1 (apurinic/apyrimidinic endodeoxyribonuclease 1): biochemical pActivity 5.1
- BLM (BLM RecQ like helicase): biochemical pActivity 5.0
- CHRM1 (cholinergic receptor muscarinic 1): biochemical pActivity 4.7
- CYP1A2 (cytochrome P450 family 1 subfamily A member 2): biochemical pActivity 4.8
- CYP2C9 (cytochrome P450 family 2 subfamily C member 9): biochemical pActivity 6.3
- CYP3A4 (cytochrome P450 family 3 subfamily A member 4): biochemical pActivity 4.9
- FBXO3 (F-box protein 3): biochemical pActivity 4.8
- FTL (ferritin light chain): biochemical pActivity 4.7
- GMNN (geminin DNA replication inhibitor): biochemical pActivity 4.9
- HIF1A (hypoxia inducible factor 1 subunit alpha): biochemical pActivity 5.0
- HPGD (15-hydroxyprostaglandin dehydrogenase): biochemical pActivity 4.75
- HSD17B10 (hydroxysteroid 17-beta dehydrogenase 10): biochemical pActivity 5.15
- IAP: biochemical pActivity 5.24
- KDM4E (lysine demethylase 4E): biochemical pActivity 5.0
- KMT2A (lysine methyltransferase 2A): biochemical pActivity 4.72
- L3MBTL1 (L3MBTL histone methyl-lysine binding protein 1): biochemical pActivity 6.52
- MAPK1 (mitogen-activated protein kinase 1): biochemical pActivity 4.8
- MAPT (microtubule associated protein tau): biochemical pActivity 4.82
- MEN1 (menin 1): biochemical pActivity 4.72
- NFKB1 (nuclear factor kappa B subunit 1): biochemical pActivity 5.6
- PHKA2 (phosphorylase kinase regulatory subunit alpha 2): biochemical pActivity 4.8
- PIP4K2A (phosphatidylinositol-5-phosphate 4-kinase type 2 alpha): biochemical pActivity 5.85
- PMP22 (peripheral myelin protein 22): biochemical pActivity 4.17
- POLB (DNA polymerase beta): biochemical pActivity 6.22
- PTPN11 (protein tyrosine phosphatase non-receptor type 11): biochemical pActivity 4.75
- RECQL (RecQ like helicase): biochemical pActivity 5.7
- SMN1 (survival of motor neuron 1, telomeric): biochemical pActivity 4.85
- TGR: biochemical pActivity 4.3
- TSHR (thyroid stimulating hormone receptor): biochemical pActivity 5.1
- USP2 (ubiquitin specific peptidase 2): biochemical pActivity 4.83
